Organism: Homo sapiens
Source: Rat Genome Database disease ontology annotations
Evidence codes: EXP inferred from experiment; IAGP association of genotype and phenotype

Genes annotated directly (1):
- CTNS (cystinosin, lysosomal cystine transporter): EXP from CTD; IAGP from ClinVar; IAGP from OMIM; 9 more

Disease: Cystinosis, Ocular Nonnephropathic
Identifier: DOID:9007952
Synonyms: Cystinosis, Adult Nonnephropathic; Cystinosis, Benign Nonnephropathic; OCULAR CYSTINOSIS
Parent terms: is a cystinosis
